chemical compound accumulation: absent (polyphosphate)
Saccharomyces cerevisiae S288C, Saccharomyces Genome Database phenotype annotations

Parent terms: is a chemical compound accumulation: absent

Genes whose perturbation gives this phenotype (5):
- PHO80 (Pho80p): null, classical genetics, polyphosphate overplus (phosphate starvation followed by hig, does not accumulate detectable levels PMID:11102525
- VMA4 (H(+)-transporting V1 sector ATPase subunit E): null, classical genetics, polyphosphate overplus (phosphate starvation followed by hig, partially reversed by incubation at low pH PMID:11102525
- VTC1 (Vtc1p): null, classical genetics, polyphosphate overplus (phosphate starvation followed by hig, lack detectable polyphosphate PMID:11102525
- VMA11 (H(+)-transporting V0 sector ATPase subunit c'): null, classical genetics, vacuolar polyphosphate court not be detected in V-ATPase mutants PMID:32670247
- VTC4 (Vtc4p): null, classical genetics, polyphosphate overplus (phosphate starvation followed by hig, lack detectable polyphosphate PMID:11102525; null, classical genetics PMID:19390046; null, classical genetics, alpha-factor block release PMID:27072996
